GO term: zymogen activation
Species: Candidozyma auris
Database: Gene Ontology annotations
Description: The proteolytic processing of an inactive enzyme to an active form.
Identifier: GO:0031638
Synonyms: zymogen activation by proteolytic cleavage
Parent terms: is a protein processing
Aspect: biological process
Evidence codes: IEA electronic annotation

Genes annotated directly (1):
- B9J08_004648: acts upstream of or within, IEA
